Organism: Mus musculus
Source: Gene Ontology annotations
Aspect: biological process
Evidence codes: IBA biological aspect of ancestor; IEA electronic annotation; IGI genetic interaction; IMP mutant phenotype

Genes annotated directly (23):
- Bcl2 (B cell leukemia/lymphoma 2): acts upstream of or within, IGI with Bcl2l11 PMID:11709185; IMP PMID:11709185; IMP PMID:8170972
- Bcl2l11 (BCL2 like 11): acts upstream of or within, IGI with Bcl2 PMID:11709185
- Bloc1s3 (biogenesis of lysosomal organelles complex-1, subunit 3): acts upstream of or within, IMP PMID:15102850; IMP PMID:7203014
- Bloc1s5 (biogenesis of lysosomal organelles complex-1, subunit 5, muted): acts upstream of or within, IMP PMID:11912185
- Bloc1s6 (biogenesis of lysosomal organelles complex-1, subunit 6, pallidin): involved in, IMP PMID:18715234
- Dct (dopachrome tautomerase): acts upstream of or within, IMP PMID:15060160 | involved in, IBA
- Ednra (endothelin receptor type A): involved in, IBA
- Ednrb (endothelin receptor type B): acts upstream of or within, IMP PMID:15322542 | involved in, IBA
- Gna11 (guanine nucleotide binding protein, alpha 11): acts upstream of or within, IMP PMID:15322542 | involved in, IEA
- Gna14 (guanine nucleotide binding protein, alpha 14): involved in, IEA
- Gnaq (guanine nucleotide binding protein, alpha q polypeptide): acts upstream of or within, IMP PMID:15322542 | involved in, IEA
- Hps5 (HPS5, biogenesis of lysosomal organelles complex 2 subunit 2): involved in, IBA
- Kit (Kit proto-oncogene receptor tyrosine kinase): acts upstream of or within, IMP PMID:15322542; IGI with Adamts20 PMID:18454205; IMP PMID:18454205
- Mitf (melanogenesis associated transcription factor): involved in, IMP PMID:18715234
- Mreg (melanoregulin): acts upstream of or within, IMP PMID:15550542
- Myo5a (myosin VA): acts upstream of or within, IMP PMID:15550542
- Oca2 (oculocutaneous albinism II): acts upstream of or within, IMP PMID:11756244
- Pax3 (paired box 3): acts upstream of or within, IMP PMID:15322542
- Slc45a2 (solute carrier family 45, member 2): acts upstream of or within, IMP PMID:11700328 | involved in, IMP (occurs in melanosome) PMID:35469906; IBA
- Tyr (tyrosinase): involved in, IMP PMID:18715234
- Vps33a (VPS33A CORVET/HOPS core subunit): involved in, IMP PMID:18715234
- Zeb2 (zinc finger E-box binding homeobox 2): involved in, IMP PMID:24769727
- Zic2 (zinc finger protein of the cerebellum 2): acts upstream of or within, IMP PMID:10932191

Further genes annotated to more specific terms (30):
Adamts20, Adamts9, Ankrd27, Ap1g1, Ap1m1, Ap3d1, Atp6ap2, Cd63, Cited1, Edn3, Enpp1, Gabrb3, Gli3, Grk3, Hps1, Hps3, Hps4, Lrmda, Lyst, Mef2c, Mlph, Or51e2, Rab27a, Rab32, Rab38,
Slc24a5, Sod2, Sox10, Tyrp1, Vhl

GO term: developmental pigmentation
The developmental process that results in the deposition of coloring matter in an organism, tissue or cell.
Identifier: GO:0048066
Parent terms: is a pigmentation
Child terms with annotated genes: pigment metabolic process involved in developmental pigmentation (1); eye pigmentation (14); pigment cell differentiation (33)
